ATP10D (Homo sapiens): relations recorded in curated interaction databases

ATP10D interacts with ACE2 (BioGRID) [PMID 36057605]; ANLN (BioGRID) [PMID 31586073]; EPDR1 (BioGRID) [PMID 33961781]; KRAS (BioGRID) [PMID 30639242]; NXF1 (BioGRID) [PMID 22658674]; TMEM30A (IntAct) [PMID 25947375]; VIRMA (BioGRID) [PMID 29507755]; VMA21 (BioGRID) [PMID 33961781].
ATP10D is in a complex with TMEM30A (IntAct) [PMID 14681455, 20961850, 25947375, 26567335, 27458383, 30509129 and 1 more].